# Toll Like Receptor TLR1:TLR2 Cascade

Organism: Rattus norvegicus
Source: Reactome, Enrichment Map gene sets
Note: members projected from human orthologs

Genes (77):
- Ager (advanced glycosylation end product-specific receptor)
- App (amyloid beta precursor protein)
- Atf1 (activating transcription factor 1)
- Atf2 (activating transcription factor 2)
- Casp8 (caspase 8)
- Chuk (component of inhibitor of nuclear factor kappa B kinase complex)
- Dusp3 (dual specificity phosphatase 3)
- Dusp4 (dual specificity phosphatase 4)
- Dusp6 (dual specificity phosphatase 6)
- Dusp7 (dual specificity phosphatase 7)
- Ecsit (ECSIT signaling integrator)
- Fos (Fos proto-oncogene, AP-1 transcription factor subunit)
- Hmgb1 (high mobility group box 1)
- Hmgb1l1 (high mobility group box 1 like 1)
- Hmgb1l2 (high mobility group box 1 like 2)
- Ikbkb (inhibitor of nuclear factor kappa B kinase subunit beta)
- Ikbkg (inhibitor of nuclear factor kappa B kinase regulatory subunit gamma)
- Irak1 (interleukin-1 receptor-associated kinase 1)
- Irak2 (interleukin-1 receptor-associated kinase 2)
- Jun (Jun proto-oncogene, AP-1 transcription factor subunit)
- LOC134483981 (high mobility group protein B1-like)
- Lrrc14 (leucine rich repeat containing 14)
- Map2k3 (mitogen activated protein kinase kinase 3)
- Map2k4 (mitogen activated protein kinase kinase 4)
- Map2k6 (mitogen-activated protein kinase kinase 6)
- Map2k7 (mitogen activated protein kinase kinase 7)
- Map3k1 (mitogen-activated protein kinase kinase kinase 1)
- Map3k7 (mitogen activated protein kinase kinase kinase 7)
- Mapk1 (mitogen activated protein kinase 1)
- Mapk10 (mitogen activated protein kinase 10)
- Mapk11 (mitogen-activated protein kinase 11)
- Mapk14 (mitogen activated protein kinase 14)
- Mapk3 (mitogen activated protein kinase 3)
- Mapk7 (mitogen-activated protein kinase 7)
- Mapk8 (mitogen-activated protein kinase 8)
- Mapk9 (mitogen-activated protein kinase 9)
- Mapkapk2 (MAPK activated protein kinase 2)
- Mapkapk3 (MAPK activated protein kinase 3)
- N4bp1 (Nedd4 binding protein 1)
- Nfkb2 (nuclear factor kappa B subunit 2)
- Nfkbia (NFKB inhibitor alpha)
- Nfkbib (NFKB inhibitor beta)
- Nkiras1 (NFKB inhibitor interacting Ras-like 1)
- Nkiras2 (NFKB inhibitor interacting Ras-like 2)
- Nlrc5 (NLR family, CARD domain containing 5)
- Nlrx1 (NLR family member X1)
- Nod1 (nucleotide-binding oligomerization domain containing 1)
- Nod2 (nucleotide-binding oligomerization domain containing 2)
- Peli1 (pellino E3 ubiquitin protein ligase 1)
- Peli2 (pellino E3 ubiquitin protein ligase family member 2)
- Peli3 (pellino E3 ubiquitin protein ligase family member 3)
- Ppp2ca (protein phosphatase 2 catalytic subunit alpha)
- Ppp2cb (protein phosphatase 2 catalytic subunit beta)
- Ppp2r1a (protein phosphatase 2 scaffold subunit A alpha)
- Ppp2r1b (protein phosphatase 2 scaffold subunit A beta)
- Ppp2r5d (protein phosphatase 2, regulatory subunit B', delta)
- Rela (RELA proto-oncogene, NF-kB subunit)
- Ripk2 (receptor-interacting serine-threonine kinase 2)
- Rps27a (ribosomal protein S27a)
- Rps6ka1 (ribosomal protein S6 kinase A1)
- Rps6ka2 (ribosomal protein S6 kinase A2)
- Rps6ka3 (ribosomal protein S6 kinase A3)
- Rps6ka5 (ribosomal protein S6 kinase A5)
- S100b (S100 calcium binding protein B)
- Tab1 (TGF-beta activated kinase 1/MAP3K7 binding protein 1)
- Tab2 (TGF-beta activated kinase 1/MAP3K7 binding protein 2)
- Tab3 (TGF-beta activated kinase 1 (MAP3K7) binding protein 3)
- Tirap (TIR domain containing adaptor protein)
- Traf2 (Tnf receptor-associated factor 2)
- Traf6 (TNF receptor associated factor 6)
- Ubb (ubiquitin B)
- Ubbl1 (ubiquitin B like 1)
- Ubc (ubiquitin C)
- Ube2v1l1 (ubiquitin conjugating enzyme E2 V1 like 1)
- Usp14 (ubiquitin specific peptidase 14)
- Usp18 (ubiquitin specific peptidase 18)
- Vrk3 (VRK serine/threonine kinase 3)

Identifier: 10184601
